# P-body

Organism: Homo sapiens
Source: Harmonizome dataset GO Cellular Component Annotations 2023
Set type: cellular component
Association: gene-cellular component associations from curated gene annotations
Measurement: association by literature curation

A focus in the cytoplasm where mRNAs may become inactivated by decapping or some other mechanism. mRNA processing and binding proteins are localized to these foci. (Gene Ontology, GO_0000932)

Genes (84):
- AGO2 (argonaute RISC catalytic component 2)
- AICDA (activation induced cytidine deaminase)
- AJUBA (ajuba LIM protein)
- APOBEC3A (apolipoprotein B mRNA editing enzyme catalytic subunit 3A)
- APOBEC3B (apolipoprotein B mRNA editing enzyme catalytic subunit 3B)
- APOBEC3C (apolipoprotein B mRNA editing enzyme catalytic subunit 3C)
- APOBEC3D (apolipoprotein B mRNA editing enzyme catalytic subunit 3D)
- APOBEC3F (apolipoprotein B mRNA editing enzyme catalytic subunit 3F)
- APOBEC3G (apolipoprotein B mRNA editing enzyme catalytic subunit 3G)
- APOBEC3H (apolipoprotein B mRNA editing enzyme catalytic subunit 3H)
- BTBD1 (BTB domain containing 1)
- BTBD2 (BTB domain containing 2)
- C9orf72 (C9orf72-SMCR8 complex subunit)
- CAPRIN1 (cell cycle associated protein 1)
- CNOT1 (CCR4-NOT transcription complex subunit 1)
- CNOT2 (CCR4-NOT transcription complex subunit 2)
- CNOT3 (CCR4-NOT transcription complex subunit 3)
- CNOT7 (CCR4-NOT transcription complex subunit 7)
- CNOT8 (CCR4-NOT transcription complex subunit 8)
- CNOT9 (CCR4-NOT transcription complex subunit 9)
- DCP1A (decapping mRNA 1A)
- DCP1B (decapping mRNA 1B)
- DCP2 (decapping mRNA 2)
- DCPS (decapping enzyme, scavenger)
- DDX6 (DEAD-box helicase 6)
- DIS3L2 (DIS3 like 3'-5' exoribonuclease 2)
- EDC3 (enhancer of mRNA decapping 3)
- EDC4 (enhancer of mRNA decapping 4)
- EIF4E (eukaryotic translation initiation factor 4E)
- EIF4E2 (eukaryotic translation initiation factor 4E family member 2)
- EIF4ENIF1 (eukaryotic translation initiation factor 4E nuclear import factor 1)
- FAM184A (family with sequence similarity 184 member A)
- GARRE1 (granule associated Rac and RHOG effector 1)
- IGF2BP1 (insulin like growth factor 2 mRNA binding protein 1)
- IGF2BP2 (insulin like growth factor 2 mRNA binding protein 2)
- IGF2BP3 (insulin like growth factor 2 mRNA binding protein 3)
- LIMD1 (LIM domain containing 1)
- LIN28A (lin-28 RNA binding posttranscriptional regulator A)
- LSM1 (LSM1 homolog, mRNA degradation associated)
- LSM14A (LSM14A mRNA processing body assembly factor)
- LSM2 (LSM2 homolog, U6 small nuclear RNA and mRNA degradation associated)
- LSM3 (LSM3 homolog, U6 small nuclear RNA and mRNA degradation associated)
- LSM4 (LSM4 homolog, U6 small nuclear RNA and mRNA degradation associated)
- LSM6 (LSM6 homolog, U6 small nuclear RNA and mRNA degradation associated)
- MEX3A (mex-3 RNA binding family member A)
- MEX3B (mex-3 RNA binding family member B)
- MOV10 (Mov10 RNA helicase)
- NANOS2 (nanos C2HC-type zinc finger 2)
- NANOS3 (nanos C2HC-type zinc finger 3)
- NBDY (negative regulator of P-body association)
- NLRP6 (NLR family pyrin domain containing 6)
- PAN2 (poly(A) specific ribonuclease subunit PAN2)
- PATL1 (PAT1 homolog 1, processing body mRNA decay factor)
- PATL2 (PAT1 homolog 2)
- PNRC1 (proline rich nuclear receptor coactivator 1)
- PNRC2 (proline rich nuclear receptor coactivator 2)
- POLR2G (RNA polymerase II subunit G)
- PSMA2 (proteasome 20S subunit alpha 2)
- PSMA4 (proteasome 20S subunit alpha 4)
- PSMA6 (proteasome 20S subunit alpha 6)
- PSMC2 (proteasome 26S subunit, ATPase 2)
- PSMC3 (proteasome 26S subunit, ATPase 3)
- PUM1 (pumilio RNA binding family member 1)
- RC3H1 (ring finger and CCCH-type domains 1)
- SAMD4A (sterile alpha motif domain containing 4A)
- SAMD4B (sterile alpha motif domain containing 4B)
- SHFL (shiftless antiviral inhibitor of ribosomal frameshifting)
- SQSTM1 (sequestosome 1)
- SYNE1 (spectrin repeat containing nuclear envelope protein 1)
- TNRC6A (trinucleotide repeat containing adaptor 6A)
- TNRC6B (trinucleotide repeat containing adaptor 6B)
- TNRC6C (trinucleotide repeat containing adaptor 6C)
- TOP1 (DNA topoisomerase I)
- TRIM5 (tripartite motif containing 5)
- TRIM71 (tripartite motif containing 71)
- UBAP2 (ubiquitin associated protein 2)
- WTIP (WT1 interacting protein)
- YTHDF1 (YTH N6-methyladenosine RNA binding protein F1)
- YTHDF2 (YTH N6-methyladenosine RNA binding protein F2)
- YTHDF3 (YTH N6-methyladenosine RNA binding protein F3)
- ZC3H12A (zinc finger CCCH-type containing 12A)
- ZC3H12D (zinc finger CCCH-type containing 12D)
- ZFP36 (ZFP36 zinc finger CCCH-type)
- ZFP36L1 (ZFP36 like 1 zinc finger CCCH-type)

Link: http://amigo.geneontology.org/amigo/term/GO:0000932
